Organism: Homo sapiens
Source: Human Phenotype Ontology gene annotations

Genes with this phenotype in their diseases (44):
- ABCC8 (ATP binding cassette subfamily C member 8): Transient neonatal diabetes mellitus (ORPHA:99886, occasional)
- ARNT2 (aryl hydrocarbon receptor nuclear translocator 2): Septo-optic dysplasia spectrum (ORPHA:3157, occasional)
- CDON (cell adhesion associated, oncogene regulated): Microform holoprosencephaly (ORPHA:280200, occasional)
- CLCNKB (chloride voltage-gated channel Kb): Gitelman syndrome (ORPHA:358, very rare)
- COL2A1 (collagen type II alpha 1 chain): Spondyloepimetaphyseal dysplasia congenita, Strudwick type (ORPHA:93346, occasional)
- CRIPTO (cripto, EGF-CFC family member): Microform holoprosencephaly (ORPHA:280200, occasional)
- CTRC (chymotrypsin C): Tropical pancreatitis (ORPHA:103918, occasional)
- DISP1 (dispatched RND transporter family member 1): Microform holoprosencephaly (ORPHA:280200, occasional)
- DLL1 (delta like canonical Notch ligand 1): Microform holoprosencephaly (ORPHA:280200, occasional)
- FCGR3B (Fc gamma receptor IIIb): Neonatal alloimmune neutropenia (ORPHA:464370, occasional)
- FGF8 (fibroblast growth factor 8): Microform holoprosencephaly (ORPHA:280200, occasional)
- FGFR1 (fibroblast growth factor receptor 1): Microform holoprosencephaly (ORPHA:280200, occasional); Septo-optic dysplasia spectrum (ORPHA:3157, occasional)
- FOXH1 (forkhead box H1): Microform holoprosencephaly (ORPHA:280200, occasional)
- FUZ (fuzzy planar cell polarity protein): Caudal regression syndrome (ORPHA:3027, very frequent)
- GAS1 (growth arrest specific 1): Microform holoprosencephaly (ORPHA:280200, occasional)
- GJA1 (gap junction protein alpha 1): Hypoplastic left heart syndrome (ORPHA:2248, occasional)
- GLI2 (GLI family zinc finger 2): Microform holoprosencephaly (ORPHA:280200, occasional)
- HESX1 (HESX homeobox 1): Septo-optic dysplasia spectrum (ORPHA:3157, occasional)
- HNF1A (HNF1 homeobox A): Hyperinsulinism due to HNF1A deficiency (ORPHA:324575, occasional)
- HYMAI (hydatidiform mole associated and imprinted): Transient neonatal diabetes mellitus (ORPHA:99886, occasional)
- INTS11 (integrator complex subunit 11): neurodevelopmental disorder with motor and language delay, ocular defects, and brain abnormalities (OMIM:620428, 2/2)
- KCNJ11 (potassium inwardly rectifying channel subfamily J member 11): Autosomal dominant hyperinsulinism due to Kir6.2 deficiency (ORPHA:276580, occasional); diabetes mellitus, transient neonatal, 3 (OMIM:610582, 1/2); maturity-onset diabetes of the young type 13 (OMIM:616329, 1/4); 1 more
- MTHFR (methylenetetrahydrofolate reductase): Isolated exencephaly (ORPHA:563612, occasional); Isolated anencephaly (ORPHA:563609, occasional)
- MYT1L (myelin transcription factor 1 like): MYT1L-related developmental delay-intellectual disability-obesity syndrome (ORPHA:647799, occasional)
- NAA10 (N-alpha-acetyltransferase 10, NatA catalytic subunit): Ogden syndrome (OMIM:300855, 1/8)
- NKX2-5 (NK2 homeobox 5): Hypoplastic left heart syndrome (ORPHA:2248, occasional)
- NODAL (nodal growth differentiation factor): Microform holoprosencephaly (ORPHA:280200, occasional)
- OTX2 (orthodenticle homeobox 2): Septo-optic dysplasia spectrum (ORPHA:3157, occasional)
- PLAGL1 (PLAG1 like zinc finger 1): Transient neonatal diabetes mellitus (ORPHA:99886, occasional)
- PPARG (peroxisome proliferator activated receptor gamma): PPARG-related familial partial lipodystrophy (ORPHA:79083, occasional); PPARG-related familial partial lipodystrophy (OMIM:604367)
- PROKR2 (prokineticin receptor 2): Septo-optic dysplasia spectrum (ORPHA:3157, occasional)
- PTCH1 (patched 1): Microform holoprosencephaly (ORPHA:280200, occasional)
- SHH (sonic hedgehog signaling molecule): Microform holoprosencephaly (ORPHA:280200, occasional)
- SIX3 (SIX homeobox 3): Microform holoprosencephaly (ORPHA:280200, occasional)
- SLC12A3 (solute carrier family 12 member 3): Gitelman syndrome (ORPHA:358, very rare)
- SOX2 (SRY-box transcription factor 2): Septo-optic dysplasia spectrum (ORPHA:3157, occasional)
- SOX3 (SRY-box transcription factor 3): Septo-optic dysplasia spectrum (ORPHA:3157, occasional)
- SPINK1 (serine peptidase inhibitor Kazal type 1): Tropical pancreatitis (ORPHA:103918, occasional)
- SUFU (SUFU negative regulator of hedgehog signaling): Microform holoprosencephaly (ORPHA:280200, occasional)
- TGIF1 (TGFB induced factor homeobox 1): Microform holoprosencephaly (ORPHA:280200, occasional)
- VANGL1 (VANGL planar cell polarity protein 1): Caudal regression syndrome (ORPHA:3027, very frequent)
- VANGL2 (VANGL planar cell polarity protein 2): Isolated exencephaly (ORPHA:563612, occasional); Isolated anencephaly (ORPHA:563609, occasional)
- ZFP57 (ZFP57 zinc finger protein): Transient neonatal diabetes mellitus (ORPHA:99886, occasional)
- ZIC2 (Zic family zinc finger 2): Microform holoprosencephaly (ORPHA:280200, occasional)

Phenotype: Maternal diabetes
Maternal diabetes can either be a gestational, mostly type 2 diabetes, or a type 1 diabetes. Essential is the resulting maternal hyperglycemia as a non-specific teratogen, imposing the same risk of congenital malformations to pregnant women with both type 1 and type2 diabetes.
Identifier: HP:0009800
Synonyms: gestational diabetes
Parent terms: is a Pregnancy history
